# lipopolysaccharide transport (GO:0015920)

Organism: Mus musculus
Source: miEAA, GO Annotations indirect mature

microRNAs (5):
mmu-miR-124-3p, mmu-miR-466d-5p, mmu-miR-466i-5p, mmu-miR-466k, mmu-miR-466l-5p
